Organism: Homo sapiens
Source: GenCC gene-disease validity submissions

Genes (2):
- LCAT (lecithin-cholesterol acyltransferase): definitive (autosomal recessive, Ambry Genetics)
- DTHD1 (death domain containing 1): limited (autosomal recessive, Franklin by Genoox) PMID:23105016

Disease: LCAT deficiency
Identifier: MONDO:0018999
